GO term: signaling receptor complex adaptor activity
Species: Canis lupus familiaris
Database: Gene Ontology annotations
Description: The binding activity of a molecule that provides a physical support for the assembly of a multiprotein receptor signaling complex.
Identifier: GO:0030159
Synonyms: receptor signaling complex adaptor activity; receptor signaling complex scaffold activity; receptor signaling complex scaffold protein activity; receptor signalling complex adaptor activity; receptor signalling complex scaffold activity
Parent terms: is a signaling adaptor activity
Child terms with annotated genes: transmembrane receptor protein tyrosine kinase adaptor activity (11); synaptic receptor adaptor activity (3)
Aspect: molecular function
Evidence codes: IBA biological aspect of ancestor; IEA electronic annotation

Genes annotated directly (3):
- MAGI2 (membrane associated guanylate kinase, WW and PDZ domain containing 2): enables, IBA; IEA
- SPATA2 (spermatogenesis associated 2): enables, IBA; IEA
- GRB10 (growth factor receptor bound protein 10): enables, IBA; IEA

Genes annotated directly: enables, IBA (6):
CD19 GNB1 GNB2 GNB3 GNB4 LAT

Genes annotated directly: enables, IEA (10):
- A0A8I3NGQ0
- CDH5 (cadherin 5)
- IRS1 (insulin receptor substrate 1)
- LDLRAP1 (low density lipoprotein receptor adaptor protein 1)
- LRRK2 (leucine rich repeat kinase 2)
- MAPK8IP3 (mitogen-activated protein kinase 8 interacting protein 3)
- NUP62 (nucleoporin 62)
- SH2B3 (SH2B adaptor protein 3)
- SHB (SH2 domain containing adaptor protein B)
- SPAG9 (sperm associated antigen 9)

Further genes annotated to more specific terms (12):
SH2B2, GAB2, SHANK1, IRS4, TRADD, DOK2, FRS2, SHANK2, SH2B1, SHANK3, FRS3, IRS2
